# GOBP_CYTOKINE_PRODUCTION

Organism: Mus musculus
Source: MSigDB 2026.2.Mm, GO biological process

cytokine production

Members (904):
Clu Ackr1 Cd59a Arg1 Pibf1 Ptger4 Il36a Pla2r1 Tlr1 Chil3 Pglyrp1 Il4ra Card11 Serpinb1a Ptpn6 Twist2 Il2 Nfam1 Ndrg2 Pglyrp2 Ube2j1 Ufsp2 Zp3 Apoa1 Skint3
Clec4n Aif1 Otud5 Clec4e Havcr2 Hc Uap1 Cuedc2 Pnp2 Il1rl2 Plcg2 Cd34 Pola1 Polr3d Prkcq Panx1 Tmed10 Il6 Cd226 Nlrp9b Ndfip1 Dhx35 Il9 P2ry2 Calhm6
Skint1 Igtp Rbm47 Nmur1 Peli1 Rnf125 Serpine1 Smad7 Ptpn11 Nodal Crebbp Skint11 Mog Skint10 Il16 Fn1 Riok3 Nmi Rel Fgfr1 Irf1 Sars1 Slc11a1 Ifi207 Abcd2
Adam10 Slamf1 Chia1 Prg2 Wnt11 Mapkbp1 Gas6 Il36b Ffar2 Zbtb49 Zbtb12 Spon2 Atg5 Ripk1 Tyk2 Nr3c1 Tradd Sorl1 Ulbp1 Hsf1 Elf4 Ptger3 Adipoq Panx3 Rgcc
C5ar1 1810019D21Rik Il27 Suz12 Ifnar1 Il12b Irf3 Bcl6b Jun Alox8 Psen1 Cd36 Ptpn22 Lamtor5 Ermap Nlrx1 Nmbr Mir98 Hk1 Cactin Mul1 Tnfrsf14 Agtr1a Il5ra Tusc2
Pou2f2 Klhl22 Dhx58 Kpna6 Irgm2 Hras Ins2 Prkcz Heg1 Ghsr Rigi Socs5 Itk Rab2b Gbp7 Zc3hav1 Zfp1006 Pcsk5 Mdk Agpat1 Tlr5 Fgr Per1 Zfpm1 Nlrp10
Map3k7 Morc3 Ffar1 Twist1 C5ar2 Ighe Traf3ip1 Fcnb Map2k5 Ifngr1 Il4 Zbtb34 Fcer1g Il17re Patz1 Oas1c Scimp Axl S100a13 Runx1 Aqp4 App Tigit Csf2 Dhx9
Cd2ap Ltf Il10 Adamts3 Hsp90aa1 Mmp8 Mmp12 Cd47 Rab7b Nlrp3 Mapk14 P2rx7 Mir324 Nmu Lurap1 Psg18 Il36g Acod1 Kpna2 Csf1r Il12rb2 Tnfrsf4 Cd46 Socs1 Ins1
Pbld2 Polr3c Cx3cr1 Osm Hdac2 Klre1 Cxcl17 Akap12 Litafd Ticam1 Vtcn1 Fcgr3 Gba1 Dicer1 Chi3l1 Bap1 Pbld1 Fadd Appl1 Flt1 Ltbp1 Ddx56 Stat5a Isg15 Itgav
Chil6 Btnl9 Nod1 C3 Chil5 Gdf2 Gdnf Fcgr1 Muc16 Tgfb1 Il17ra Gimap3 Card9 Arhgef2 Hpse S100b Tab1 Sting1 Cd6 Fcgr2b Klrk1 Il15 Nckap1l Egr1 Ltb
Hilpda Reg3a Traip Arg2 Furin Brca1 Calca Prnp Selenos Rps3 Ly9 Il23r Litaf Snai2 Cebpb Ilrun Crlf2 Btn2a2 Il17rc Cd74 Sema7a Defa2 Fosl2 Ucn Zbtb45
Src Gbp4 Anxa4 Tnfaip3 Vsig4 Ptgs2 Steep1 Bcl3 Nras Il13ra2 Foxj1 Tbc1d23 Adam17 Zfp580 Adam8 Uba5 Il17f Fgfr4 Macir Akirin2 Cma1 Agpat2 Btn1a1 Il12a Nlrp1a
Xiap Pglyrp4 Dhx36 Ido1 Tnfrsf1b Inava Ezh2 Tut4 Ccr2 Mir301 Batf Cd27 Irf8 Klf15 Prkca Ereg Cd300ld Atg12 Sulf1 Bsg Polr3a Opa1 Casp3 Cgas Ptprc
Rbx1 Il17c Ccr7 Defa17 Agt Cd209d Tsku Rnf216 Postn Met Capn2 Il13 AI182371 Tgfb3 Rela Prg4 Arrdc4 Cd209b Il12rb1 Parp1 Clec4a3 Atp6ap2 Abcc8 Ubash3a Irgm1
Btnl12 Serpinb1b Btk Smad3 Ezr Defa40 Serpinb3c Sectm1a Kit Lum Trim38 Skint8 Ifng Cd83 Glmn Cd28 Fermt1 Sirpb1c Serpinb3b Rnf26 Trim32 Gpr18 Setd2 Ccl5 Nutf2
Cyba Cd84 Clec7a Ccl1 Ccl2 Hmgb1 Sectm1b Il36rn Il18r1 Bank1 Tlr9 Ptafr Tnfrsf8 Ccbe1 Defa23 Serpinf2 C3ar1 Lta Tnfsf4 Tnfrsf9 Sh2d1b1 Gata4 Nek7 Ccl19 Ccm2l
B2m Adora2b Mpl Icosl Oas3 Clnk Wnt3a Lyn Tgfb2 Ufd1 Hdac3 Skint9 Ufc1 Ccr1 Cd200 Serpinb3d Lgr4 Crp Nfkbil1 Agtr2 Slc2a10 Myd88 Igf1 Kat2a Serpinb1c
Jak2 Tbx21 Nlrp12 Rnf26rt Scgb1a1 Il10ra Usp22 Gltpd2 Setd4 Trim6 Il23a Ccn4 Pphln1 Malt1 Homer2 Myb Zfp131 Trim27 Zbtb6 Htr2a Laptm5 Ppara Trim65 Cd1d1 Lrrk2
Pml Tarm1 C1qbp Ddx41 Ccn1 Casp4 Fxr1 Btnl10 Crhr2 Zfp287 Nr1h4 Cybb Tnfrsf1a Tnfrsf21 Oas2 Sirpb1b Tek Phb1 Gata3 Gsdma3 Htr2b Mefv Cul3 Arfgap2 Trim56
Eif2ak3 Abcd1 Sigirr Nlrp6 Hdac7 Oas1a F11r Nr4a3 Polr3g Il1r1 Rock2 Laptm4b Rab1a Wnt5a Mapkapk2 Acp5 Pla2g10 Ceacam1 Ccl4 Git1 Sirt1 Sphk2 Stat1 Hif1a Irak1
Adcy7 Ly96 Trim28 Mrgprb2 Ptprj Btnl6 Ifnb1 Bcl10 Map2k3 Oas1h Ager Chil4 Dennd1b Sftpd Ripk3 Smad4 Defa25 Mcoln2 Akap8 Cd200r1 Flt3 Sirpa Serpinb7 Cadm1 Cd300c2
Gpsm3 Clec4a2 Tlr2 Clec2i Garin5a Irak3 Bcl6 Angpt1 Atp2b1 Bmpr1a Ddx1 Ccdc88b Gapdhrt2 Mavs S1pr3 Chuk Lrrfip2 Col3a1 Ccr1l1 Il1rap Nptn Ccr5 Mapk13 Cd14 Sod1
Irf2 Vsir Ffar4 Lrrc32 Csk Bpi Sphk1 Gapdhrt Pqbp1 Ppp1r11 Stat3 Tmf1 Zfp36 Tril Mif Ptprs Gapdh Chrna7 Hspb1 Defa27 Zcchc3 Rnf128 Lilra5 Cptp Tlr8
Ifih1 C1qtnf4 Tlr7 Mapk9 Atf4 Rara Cd276 Cd96 Sash3 Panx2 Siglech Hspa1a Fbln1 Clec12a Epha2 Isl1 Scamp5 Apoa2 Ccl3 Cd274 Afap1l2 Zbtb20 Tslp Duox1 Cd40lg
Trib2 Spn Lag3 Il17d Crtam Tbk1 Adam33 Kcnn4 Ddx21 Gstp3 Mertk Camp Ncl Hdac1 Oas1e Vegfd Casp1 Defb25 Zbtb25 Cd244a Gbp5 Ripk2 Pnp Gimap5 Hmox1
Elane Pparg Ephb2 Flt4 Klf4 Mphosph8 Ceacam20 Irf4 Unc93b1 Zc3h12a F2r Fcer1a Ighd Arfgef2 Lef1 Gstp1 Nfatc4 Frmd8 Btnl2 Zbtb32 Casp8 Ccl7 Mapk11 Gpam Xcl1
Tnfsf9 Ankrd2 Zbtb33 Errfi1 Selenok Il20rb Il1rl1 Ubr5 Tank Tyrobp Il1r2 Ssc5d Il17rb Dll1 Btnl1 Nox1 Traf2 Sulf2 Traf6 Lgals9 Klf2 Ctps1 Optn Nlrc3 Ghrl
Cd7 Stmp1 Stat5b Prkd2 Appl2 Gstp2 Thbs1 Mynn Gpr174 Hspa1b Zfp683 Irf5 Slamf6 Irf7 Defa34 G3bp1 Nfkb1 Sirpb1a Cd24a Slc37a4 Syt11 Pde4d Gja8 Trem2 Plcb1
Nod2 Nav3 Ikbkb Skint4 Rtn4 Spag11a Cyp1b1 Il6ra Hgf Tlr6 Jak3 Defa26 Gpnmb Cd55 Ankrd42 Defa3 Mc1r Clec4a1 Homer3 Gata6 Txk Ptger2 Il33 Xaf1 Mir155
Trpv4 Tnf Banf1 Lep Traf3ip3 Arrb1 Lpl Tspo Inhbb Pdcd4 Ppm1b Aim2 Cd2 Hyal2 Tnfrsf13c Sptbn1 Zbtb1 Tia1 Polr3b Arid5a Zbtb24 Cd55b H2-M3 F3 Slc7a5
Nploc4 Kat5 Pde4b Cd40 Pik3r1 Siglec1 Il21 Elf1 Ccl20 Foxp3 Nos2 Anxa1 Oas1d Pdcd1lg2 Tirap Mbp Ticam2 Twsg1 Lbp Pou2af1 Btnl4 H2-Q7 Trex1 Epx Nlrc4
Defa5 Foxp1 F2rl1 Nmb Psg22 Cd3e N4bp1 Adcyap1 Il7 Defa31 Hmgb2 Bst2 Grk2 Creb1 Clec5a Pycard Cidea Nfkbia Cyrib Xbp1 Il17b Rabgef1 Iqgap1 5730507C01Rik Lacc1
Otud7b Arnt Tomm70a Srgn Pla2g3 Zbtb14 Fzd5 Cebpg Atf2 Qki Cd81 Defa28 Eif2ak2 Rad21 Dlk1 Hdac9 Il27ra Skint5 Peli3 Dhx33 Rac1 Cryba1 Mast2 Nlrp1b Yy1
Il18 Mir21a Lrrc19 Pkp3 Il17a Relb Arrb2 Inpp5d Spink7 Chid1 Usp50 Skint6 Ddit3 Abl2 Oas1f Adra2a Ahr Cd160 Alox5 Park7 Jph4 Gsdmd Cxcl5 Trim30a Il1a
Defa30 Gpr65 Extl3 Erbin Hfe Nrdc Ikbke Pten Trpm4 Clec9a Syk Kat8 Carmil2 Atg9a Lrp1 Itgb6 F2 Ddx3x Rftn1 Defa24 Trim15 Stoml2 Rora Apod Traf3
Fcna Gsk3b Abl1 Tasor2 Gpatch3 Il1b Polr3f Zfp3 Naip5 Hspd1 Ffar3 Cmklr1 Zbtb7b Tlr3 Skint7 Scrib Pomc Aire Prg3 Serpinb3a Drd2 Tlr4 Pglyrp3 Rsad2 Rnf135
Skint2 C1qtnf3 Cx3cl1 Clec4a4

Exact source: GO:0001816
